Disease: hereditary spastic paraplegia 5A
Species: Homo sapiens
Database: GenCC gene-disease validity submissions
Identifier: MONDO:0010047

Genes (1):
- CYP7B1 (cytochrome P450 family 7 subfamily B member 1): strong (autosomal recessive, Genomics England PanelApp); strong (autosomal recessive, Labcorp Genetics (formerly Invitae)) PMID:270800 PMID:7987300; supportive (autosomal recessive, Orphanet)
